# amlexanox

Organism: Homo sapiens
Source: DSigDB
Evidence: approved drug, PubChem bioassay activity

Targets (17):
- AHR (aryl hydrocarbon receptor): Potency 0.8413 uM; AhR Potency (uM) 1.67855 uM
- AR (androgen receptor): Potency 11.8832 uM
- ATAD5 (ATPase family AAA domain containing 5): Potency 4.7308 uM; ATAD5 Potency (uM) 5.5157 uM
- CASP3 (caspase 3)
- GAA (alpha glucosidase): Potency 35.4813 uM
- NFE2L2 (NFE2 like bZIP transcription factor 2): Ratio Potency (uM) 18.1231 uM; Potency 23.7083 uM
- NPC1 (NPC intracellular cholesterol transporter 1): Potency 0.3162 uM
- PDE4A (phosphodiesterase 4A)
- PDE4B (phosphodiesterase 4B)
- PDE4C (phosphodiesterase 4C)
- PDE4D (phosphodiesterase 4D)
- PKM (pyruvate kinase M1/2): Potency 14.1254 uM
- RAB9A (RAB9A, member RAS oncogene family): Potency 0.5012 uM
- SENP6 (SUMO specific peptidase 6)
- SENP7 (SUMO specific peptidase 7)
- SENP8 (SUMO peptidase family member, NEDD8 specific)
- TNFSF10 (TNF superfamily member 10)
